growth in exponential phase: increased rate (latrunculin A)
Saccharomyces cerevisiae S288C, Saccharomyces Genome Database phenotype annotations

Parent terms: is a growth in exponential phase: increased rate

Genes whose perturbation gives this phenotype (1):
- AAN1 (Aan1p): null, classical genetics, reduction in the sensitivity to growth-inhibiting effects of low level Lat-A treatment PMID:35577788
